Organism: Homo sapiens
Source: ChEA3 tissue library, ovary
Content: genes co-expressed with the factor in samples of this tissue

Co-expressed genes (300):
C14orf119, SBDS, SF3B6, MRPL39, UCHL3, TIMCC, SUMO1, RAB5A, DPM1, TXNDC9, TFB2M, NECAP1, RBM18, PPP6C, DAD1, TIMM23, NGDN, PRPF38A, GNG5, PDZD11, MRPL32, PEX3, EEF1E1, LSM6, CD58,
SRP19, NOP58, HNRNPH2, CCNH, POLR1F, MRPL47, TAF9, GLMN, HIGD1A, NDUFV2, RARS1, COMMD3, RPP30, DERA, POLR2K, SDHAF3, ATP5PF, TMA16, SRPRB, C1GALT1C1, STRAP, CAPZA1, NRBF2, BRIX1, ATP5PO,
UBE2V2, VTA1, NOP10, MMADHC, SNW1, MRPL13, UTP15, TMEM60, CDC123, PSMA2, MRPL51, DGUOK, DNAJC8, MRPS10, RPF2, ACADM, NAA20, CALM2, PAK1IP1, DDX47, LTV1, TTC4, GPN1, CLDND1, MAGOHB,
TGDS, RBM4, MRPS17, ATP5PB, PPP2R3C, ATP6V1D, COX7A2, CDK7, ABRACL, SMIM30, RTRAF, HIKESHI, SELENOF, RBX1, ARF4, SHLD3, EIF2S1, TRMT10C, MYCBP, RWDD2B, PSMG2, RPP40, VDAC2, ABITRAM, NDUFB3,
IMMT, MRPL22, ALG6, PAIP2, TPRKB, RNASEH1, SAP18, PFDN1, TOMM5, RAMAC, MRPL44, DYNLL1, CTSLP1, BLZF1, DCAF13, RP11-111K18.1, TCEAL8, UBE2N, COQ10B, BTF3L4P2, ASNSD1, LRRC40, SNX6, NDUFV2P1, FASTKD3,
DYNLT1, NIP7, ZNF143, THAP1, SPCS1, MRPS22, SLC71A1, MRPL49, UBE2V1, ARPC2, COPS3, DPY30, EIF3M, ATP6V1G1, MRPS18C, REXO2, COMMD8, TRAPPC13, TFG, NDUFAF4, TXN, NDUFA12, DNAJA1, MTIF3, PSMB7,
CYCS, COXFA4, PLRG1, RABGEF1, NUP54, ALAS1, SRSF3, TEX30, GMPR2, CCDC59, OCIAD2, YIPF5, NUDT15, SUCLG1, ANAPC13, NANP, ASF1A, C3orf52, NPM1, MED8, FAM229B, MOSPD1, AK6, C1orf52, FKBPL,
MYL12B, MRPL50, UROD, DDAH1, TMEM126A, GTF2H1, PSME2, PDHB, ACTR10, PSMC6, NEDD8, ALKBH1, RHOA, PSMB5, SARNP, MED4, PSMD10, COX7A2L, RTCB, SNRPC, PSMB1, TMEM69, M6PR, DRAM2, PTS,
SF3A3, PIN4, UBE2A, CRIPT, NOAZFP, FARSB, ARPC1A, PPIL4, RPA3, KGD4, C1D, TARS1, EMC2, RPL15, DPH3, ELOC, ACTL6A, METTL18, PRELID3B, DNAJB4, BLCAP, CSTF2, MRPL35, WDR43, CGRRF1,
FASTKD2, LAMTOR3, MDH1, GYG1, ORMDL1, SNX24, BRK1, NPRL2, MOCS2, OLA1, TAF13, NIFK, TIMM17A, POMP, NT5C3A, ATP6V0E1, HDDC2, ILF2, TRIT1, TCTN3, GNL2, CNBP, REEP5, SKP1, COPS2,
ARL8B, SCOC, GLRX3, CHCHD4, CCDC51, RSL1D1, MNAT1, AP3M1, FKBP3, NMD3, TFB1M, MAPK1IP1L, SEC22B, ZFAND2A, DNAJB6, RND3, RP11-500M8.7, PTRHD1, ANXA7, CEP20, NUDT5, CIAPIN1, TCEAL1, BABAM2, SETD9,
TAF7, ARPC3, NHEJ1, UBE2E2, S100A11, SRP54, TRMT5, MLH1, ATP5MJ, CACYBP, PSMA6, EIF2S2, WARS2, C6orf52, SIRAL1, DAP3, MED31, IGBP1, INTS12, BCCIP, PSMB6, C11orf98, TIMM8A, BPGM, HBEGF

Transcription factor: GTF2B (general transcription factor IIB)
